Gene set: PMC6547541-13059 2019 1713 MOESM2 ESM.xlsx-PageRank DN-Unnamed 60
Species: Homo sapiens
Database: Enrichr library Rummagene signatures
Study: PMC6547541
Set type: gene sets mined from supplementary tables of open-access papers
Resource: https://rummagene.com/

Labelled down (79):
- PRDM16 (PR/SET domain 16)
- POFUT1 (protein O-fucosyltransferase 1)
- NOS1 (nitric oxide synthase 1)
- SAMHD1 (SAM and HD domain containing deoxynucleoside triphosphate triphosphohydrolase 1)
- TRIM8 (tripartite motif containing 8)
- SMARCA2 (SWI/SNF related BAF chromatin remodeling complex subunit ATPase 2)
- TRADD (TNFRSF1A associated via death domain)
- ORC1 (origin recognition complex subunit 1)
- MAVS (mitochondrial antiviral signaling protein)
- ZBTB16 (zinc finger and BTB domain containing 16)
- PDPK1 (3-phosphoinositide dependent protein kinase 1)
- SIX3 (SIX homeobox 3)
- SMARCB1 (SWI/SNF related BAF chromatin remodeling complex subunit B1)
- TRIB2 (tribbles pseudokinase 2)
- POLR2H (RNA polymerase II, I and III subunit H)
- TAF6 (TATA-box binding protein associated factor 6)
- ZFHX3 (zinc finger homeobox 3)
- OTX1 (orthodenticle homeobox 1)
- PCK1 (phosphoenolpyruvate carboxykinase 1)
- SMAD6 (SMAD family member 6)
- HMGA1 (high mobility group AT-hook 1)
- NPNT (nephronectin)
- THRAP3 (thyroid hormone receptor associated protein 3)
- TADA3 (transcriptional adaptor 3)
- TBL1X (transducin beta like 1 X-linked)
- PINK1 (PTEN induced kinase 1)
- PTPN22 (protein tyrosine phosphatase non-receptor type 22)
- SUB1 (SUB1 regulator of transcription)
- MTA2 (metastasis associated 1 family member 2)
- PATZ1 (POZ/BTB and AT hook containing zinc finger 1)
- PLA2G1B (phospholipase A2 group IB)
- MNT (MAX network transcriptional repressor)
- RNF40 (ring finger protein 40)
- XRCC6 (X-ray repair cross complementing 6)
- TOP1 (DNA topoisomerase I)
- NKX6-1 (NK6 homeobox 1)
- NR5A2 (nuclear receptor subfamily 5 group A member 2)
- PSMB10 (proteasome 20S subunit beta 10)
- SFPQ (splicing factor proline and glutamine rich)
- NME2P1 (NME2 pseudogene 1)
- SMO (smoothened, frizzled class receptor)
- TBL1Y (transducin beta like 1 Y-linked)
- TCF3 (transcription factor 3)
- IRF7 (interferon regulatory factor 7)
- OTUD7B (OTU deubiquitinase 7B)
- TET2 (tet methylcytosine dioxygenase 2)
- HGS (hepatocyte growth factor-regulated tyrosine kinase substrate)
- SMARCD3 (SWI/SNF related BAF chromatin remodeling complex subunit D3)
- RAF1 (Raf-1 proto-oncogene, serine/threonine kinase)
- SPRED2 (sprouty related EVH1 domain containing 2)
- TNFSF13 (TNF superfamily member 13)
- PDPK2P (3-phosphoinositide dependent protein kinase 2, pseudogene)
- STK16 (serine/threonine kinase 16)
- MACROH2A2 (macroH2A.2 histone)
- TP53INP1 (tumor protein p53 inducible nuclear protein 1)
- PRKD2 (protein kinase D2)
- NFYC (nuclear transcription factor Y subunit gamma)
- MED12 (mediator complex subunit 12)
- TSKU (tsukushi, small leucine rich proteoglycan)
- SEC16B (SEC16 homolog B, endoplasmic reticulum export factor)
- UBXN2A (UBX domain protein 2A)
- NFXL1 (nuclear transcription factor, X-box binding like 1)
- BUD23 (BUD23 rRNA methyltransferase and ribosome maturation factor)
- SMARCD1 (SWI/SNF related BAF chromatin remodeling complex subunit D1)
- TRIM38 (tripartite motif containing 38)
- REL (REL proto-oncogene, NF-kB subunit)
- IREB2 (iron responsive element binding protein 2)
- TNFRSF1B (TNF receptor superfamily member 1B)
- SORBS3 (sorbin and SH3 domain containing 3)
- RPS6KB2 (ribosomal protein S6 kinase B2)
- RPL9 (ribosomal protein L9)
- MNAT1 (MNAT1 component of CDK activating kinase)
- NME1-NME2 (NME1-NME2 readthrough)
- SUPT5H (SPT5 homolog, DSIF elongation factor subunit)
- PBX1 (PBX homeobox 1)
- TIPARP (TCDD inducible poly(ADP-ribose) polymerase)
- NME2 (NME/NM23 nucleoside diphosphate kinase 2)
- NEDD4L (NEDD4 like E3 ubiquitin protein ligase)
- OVOL1 (ovo like transcriptional repressor 1)
